Organism: Aspergillus nidulans FGSC A4
Source: Gene Ontology annotations
Aspect: molecular function
Evidence codes: IEA electronic annotation

Genes annotated directly (3):
- ANIA_07344 (uncharacterized protein): enables, IEA
- ANIA_07119 (uncharacterized protein): enables, IEA
- ANIA_06834 (putative MFS sugar transporter): enables, IEA

GO term: alpha-glucoside transmembrane transporter activity
Enables the transfer of alpha-glucosides from one side of a membrane to the other. Alpha-glucosides are glycosides in which the sugar group is a glucose residue, and the anomeric carbon of the bond is in an alpha configuration.
Identifier: GO:0015151
Parent terms: is a glucoside transmembrane transporter activity
